# silencing

Organism: Homo sapiens
Source: Harmonizome dataset GeneRIF Biological Term Annotations
Set type: biological term
Association: gene-biological term associations from literature-supported statements describing functions of genes
Measurement: association by literature curation

Genes (1131):
YWHAZ, GPER1, MZB1, EP300, MDC1, EXT1, ID2, PRKCE, BRD4, AIFM1, SPI1, CD70, RRM2B, SDC2, MAP4K4, TACR1, EPB41L3, XAF1, HOXB4, APEX1, C4A, TEAD3, VCX3A, ATG5, SLC16A1,
CASR, NFKBIZ, PIM1, PLCE1, SNX2, ILK, GFI1B, RAPGEF3, FOXO4, PLAU, MED15, RECQL, MIR34B, ARF4, MAGEA9, PSCA, KLF14, HMGA2, CDT1, H2AX, CXCR4, F2R, CXCR2, PTBP1, SULF2,
NPC1, CTSF, LIPC, RASSF3, MAP3K10, SDHB, GPT2, TGM2, MIR205, UBE2I, TFF3, POPDC3, MIR214, AXIN2, ACLY, IRAK4, CLU, HBB, MIR200C, HEPACAM, CA8, TGFB1I1, CCL8, CD59, CXCL12,
EGLN2, ATP1B1, CASP1, BIRC2, SNRNP70, FAM3B, DKK3, DPYD, NANOG, THBD, MAPK8, NKX2-8, PRDX2, NRIP1, GATA6, HINFP, EZH2, HDAC4, LMO2, CERK, BTLA, SMARCA2, LRWD1, FLT4, TSPYL2,
SPAG5, COPS8, NCOA1, MAPK9, YAP1, GLS, ANGPTL2, MMP2, STAT5A, GSK3B, GPR26, E2F3, NLK, PRDX4, PTPA, HOXB9, NUPR1, NFATC1, SERPINH1, IGFBP7, TMX1, MIR122, DAB2IP, PRDX1, RHOC,
TARDBP, COL1A1, MUC16, CHD4, MAPK3, MIR29B2, ANXA2, DLK1, TSHR, CYP51A1, MTBP, DAPK1, RAB27A, MIR23B, FDFT1, CDC42, PTK2, KL, KDM1A, CERS2, PIBF1, KPNA7, IL6ST, BAX, KLF8,
CREB1, MERTK, TRIM66, ESM1, SOX17, APC, KISS1, CCND3, ITPA, PRDM2, ATXN7, XPC, RRAD, EXTL3, SALL4, CAPN1, KIT, ATF4, DFFA, CBFA2T3, ALKBH3, HDAC2, DMP1, PAX6, TUBB3,
RTRAF, VDAC1, SMAD2, ANK1, HELLS, PRKCZ, PPARG, PEBP4, HOXA10, MAPK14, MBD3L2, MIR126, HSPD1, P2RX7, HNF1A, CLDN5, COX17, BMPR1A, FGFR2, GFAP, MSMB, FOXC2, NBN, TCF12, GJC1,
EPHA2, ALCAM, STAU1, E2F1, RAD54B, KHSRP, RORC, CDK9, CDKN1A, TAL1, CD82, CTCF, MIR608, ABCB1, PDIA6, NOTCH3, AKR1C3, AP1S3, CRYAB, PIK3CG, NDRG1, EXTL2, NTRK1, GRP, ID1,
POU5F1, JAK3, NOD1, CD4, HOPX, ATF3, MAD2L1, ELAVL1, PTPRB, MIR34A, IL6, METTL3, MAFG, PINK1, MSH5, ATAD3A, STK38, PTGER2, SNAI2, SIN3A, JAG1, TIMP3, MMP10, APOBEC3G, BCR,
SFN, COPS2, CFTR, ICMT, MX1, ITGB4, STMN1, IPO9, CXCL8, GNPAT, MIR34C, PPP1R8, HMGA1, CCL2, LYAR, AKR1B10, KIF20A, PHB1, CREM, MTA1, KLF6, TLR9, HK2, MYD88, PRKCI,
TOP2A, LGALS3, CIITA, DROSHA, CDH2, SF1, MIR1-1, TLK1, TOB1, DNAJC24, ING2, BMP2, PLK1, SEC61A1, GNE, ASS1, CRK, SOX4, DAZAP1, EGR1, SERPINB3, MIR200A, CDX2, RPL13A, PRKDC,
RPS6KB1, MT3, MAPK7, FHL1, ITGB1, ERG, NFKBIA, MTHFD2, NOVA1, C1GALT1C1, TLR3, CHCHD2, LARP7, IGFBP3, OPCML, PTPN2, ARHGDIA, LRP1B, HORMAD1, SNCA, LCN2, PAWR, EGLN3, TWIST1, CLEC4E,
MTOR, CUL5, BCL11A, GAST, CHFR, ERMAP, PYCARD, HSPB2, CRYAA, USP22, GSN, LTF, LINC-PINT, LIG1, ID4, ITGA9, KLF4, FOXO1, EGLN1, TCF4, SELENOW, XPO5, DUOX1, MIR15A, CBX1,
BAG1, PTGS2, KDM5A, IL12RB2, IRF8, HAS3, UCHL1, CCN2, GJB2, HBG2, CCND1, ACOX1, SLC4A1, SOD2, MMP16, PDE7A, KAT8, IL1B, MICA, GATA4, AKTIP, NFE4, IDH2, HBG1, BSG,
ALKBH8, FANCF, GGCT, TP53, THBS1, STIM2, ATP1B2, VHL, CBS, IKZF3, SERPINE1, JUP, ABL1, VAMP7, TNFRSF11A, HOXB3, IRF4, PPARGC1A, SMAD1, FXN, CD3G, FOXP3, LASP1, PRTFDC1, EIF4E,
USP7, GATA2, MPHOSPH8, GATA1, RB1, TICAM1, ATM, AKAP12, PRLR, ENO1, RDX, RPL19, PDPK1, NR3C1, KDM5B, BRCA1, HBFQTL2, TRIP13, H3-3A, OSBPL11, NDUFA13, PRDM14, CDH13, MIR199A1, ARSB,
BMP3, HEPN1, MRE11, BAD, SLC7A11, KRAS, DNAJB4, BMP8B, DACT2, ST3GAL6, NGF, CHRNA5, CAV1, SIRT6, RUNX1T1, NOTCH1, NAA10, GLS2, EPHA1, HAS2, GDF15, MAEL, RPS9, TNRC6C, CCNC,
CCNE1, MIR372, CBX5, MIR146B, MIR141, RPS19, HIPK2, KDR, GLRX3, TEAD1, MAPK12, CEACAM6, TLR2, TP73, KLK3, TRIM71, KCNJ8, DOCK10, NF2, TSPY1, COPS5, ACOT13, PIK3CA, NEWENTRY, RACK1,
CEACAM1, TGFBR2, LCRB, TYMS, EGFR, MIR106B, HNRNPC, HSF1, NR1H4, SUSD6, FAM43B, SUZ12, SLIT2, FGFR4, SLC5A8, SIRT1, LDOC1, CDK11B, SKA2, MIR27A, FLI1, CDKN1B, PCDH10, CIP2A, MIR29A,
SCARB1, SPP1, SRSF3, NRAS, CHRD, NEU3, ZEB2, HMGN5, MIR29B1, PTP4A3, ESR1, SEPSECS, NCOR2, PLA2G3, EXOSC5, PRF1, AURKA, IFNB1, VEGFC, AGO2, MFN2, DEXI, NFKB1, FHIT, MMP24,
DSG3, ACE, MMP1, GFPT1, ENY2, SOD1, PAX5, LYN, CEBPA, TGFBR1, LTBP2, HSPB1, TNFRSF10D, ZNF185, AGTR1, TTK, PGR, MBD1, CDKN1C, CTNNBIP1, TLR7, HRAS, SMARCB1, GMNN, IBSP,
MEN1, RBM4, IFNG, CD276, STK3, WSB1, WT1, JTB, TP53INP1, EIF6, SP3, COPS4, AHR, DUOX2, JAK1, NR5A2, MLLT11, SEC62, CFLAR, MAPK13, OGA, DDX6, PRDM1, DOC2B, SRC,
TRAF6, MAGEA1, PCDH17, AGPS, CASP3, MIR132, PRINS, SPRY1, POU2AF1, POLB, ATXN3, MFN1, SFRP2, SKP2, SPTBN1, ARHGAP21, OCLN, IRF1, MME, PARP1, PRKCB, DIAPH1, FMR1, SLC46A1, MIR199B,
PECAM1, CSNK2A1, DDX21, PIK3R1, RNASEL, CCS, SREBF1, AKT1, PARP3, SURF4, MGMT, CHUK, ING1, DYNLRB1, NR2C2, NTN1, CBX2, EZR, ADRM1, WIPF2, SLCO1B3, IGF2R, CRP, LEP, C1orf56,
PARG, TFF1, GFI1, CDK10, SRI, MLH1, RRM2, MTAP, BID, HDAC7, JAK2, MAGEA11, OLR1, RUNX1, CADM1, TLR4, CST6, NET1, PPID, CFL1, ORC1, SMAD4, CMPK1, TST, GZMB,
TRIM37, TNFRSF10C, AR, ITGB8, HBE1, STAT1, ERN1, TRIM28, BIRC6, CD44, HNRNPL, PPP2CA, TNFRSF6B, MIR409, PDPN, TNFSF10, MUC4, NACC1, BCAR1, HDAC6, COMT, CD93, SOX2, RASSF1, SLC9A1,
ADCYAP1, RBBP8, SLC26A2, PHF19, PRKN, GSTP1, CD8B, RARRES1, MIR16-1, SSB, HNF1B, RBL2, PON3, EPHB3, ZMAT3, SNAI1, SELENBP1, HSPA5, IFNK, FOXA1, DAXX, VIPR1, ZBTB16, CNOT1, GPNMB,
TNFRSF10B, TFAP2A, SLC8A2, RAC1, MLYCD, GNL3, ZHX1, SFRP1, BRMS1, NFE2, PRNP, LMNB1, PTEN, DICER1, DNASE1, CGB5, MACROH2A1, FASN, ERBB2, PTX3, MIR200B, PRSS21, CTSB, DUSP6, MCMBP,
APAF1, EIF4G1, PIP4K2A, KIR3DL1, UGCG, MAP3K7, TRPM2, SYNM, B4GALNT2, HBA2, YY1, TNFRSF14, PAX8, SPDL1, GRIA1, C4B, H3C11, TRPM7, ASF1A, THRB, TP63, IKZF1, TWIST2, XIAP, PPM1D,
ESR2, MMP14, IDH1, SOX1, ALX4, VDR, HSPA4, MIR129-2, BIRC3, SCO2, VPS4A, OSMR, NOS2, RELA, SHC1, HSP90B1, MIR148A, REST, RNF111, BDKRB1, PLCD1, MAP2K4, NUMB, CD38, AGER,
PLAC1, SND1, PRDM5, ITGB3, MIR221, ELAVL4, KDM3A, CASP8, MIR155, KIN, DNMT3B, BCL2L1, HINT1, DCLK1, MIRLET7C, CAPN2, MIR638, WRN, VIM, PHLPP1, WNT1, KIF2A, RIGI, DENR, FOXE3,
MMP9, CDKN2A, BMF, CXCR1, SLC18A2, TBX1, AGTR2, AQP5, MBD3, KIF14, DHX9, CCNT1, CDK1, TNFRSF11B, BIK, SDC1, SFMBT1, CEBPD, DLL4, RAB27B, MTNR1A, ADAM17, SOD3, ALK, ITGA2,
METTL13, IGFBP4, ARG2, CHMP6, ZEB1, MYCN, TNF, RARA, BTF3, CDH1, HIF1A, SUV39H1, HTATIP2, DCK, ENG, ABCA1, DSC3, TFPI2, AURKB, BIRC5, BAG3, PAX3, EPCAM, PRMT5, EPS8,
RASSF2, PRC1, BCL11B, INPP5D, SOX10, PTPN6, IPO8, NCAM1, KCNQ1, AGO1, MIR203A, CD8A, SOX6, ANPEP, BCL6, STIM1, SERPINB4, DLEC1, LRIG3, CCN5, ICAM1, COL10A1, PTPRO, PHF1, LGALS3BP,
UCHL5, PDCD4, SCNN1A, MUC5AC, PRKCQ, RPSA, RCOR1, RHOA, IL1A, HIF1AN, KCNQ1OT1, PRDX3, PABPC1, MIR375, ACO1, CUL4B, CELF1, BMI1, FOXA2, CDKN2B, TERT, TAC1, RHBDD1, ASCC3, FGF21,
FOXO3, GHR, WNK2, RTN4, RGS2, PRSS8, RAB10, GATA5, IGF1R, MIR101-1, EPHA5, KAT7, FAS, WWTR1, CD19, ATOX1, LDHA, RPTOR, EPHB2, PXN, MIR143, ATR, FOS, TNRC6A, PMAIP1,
EFNB1, ATXN7L3, CCR7, STAT3, CHRNA3, RARB, PRKCH, ARF1, RELB, BRAF, ALOX15, PINX1, AFP, TRIM24, OSBPL8, LHCGR, BCL2, RAD50, SCGB3A1, LMNA, HPSE, RABEP1, SLC19A1, JUN, SP2,
DKK1, KRT18, CDK2, HNRNPD, MYB, NPM1, SYK, TIGAR, POPDC1, FRZB, FTH1, PRKAA1, SCPEP1, TXNDC5, MECP2, EXOC3L2, HS3ST2, CHD5, PML, HLTF, ITCH, ANTXR2, COL3A1, TCL1A, TCF3,
SETDB1, BACH2, GLI2, ADAM10, SERPINF1, MTHFR, LRRC3B, KLF1, MAPK1, UPF1, CHKA, MIR1291, ATP1A1, CTNNB1, ORAI1, LEF1, MIR130B, OXCT1, CCN1, LATS2, ASH1L, PIN1, BCL2L11, CTNND1, ADM,
TCOF1, TRADD, RIN1, TGFB1, SEC63, CRABP1, RICTOR, RPS14, GAS5, RYR1, RUNX3, NFE2L2, XPO1, SET, HYAL1, SAP130, ST14, ATP5F1B, IFI16, TMSB4X, DNMT3A, KLF16, MAP2K1, TLR5, STAT6,
BECN1, ITPR1, EPHB4, MET, WIF1, MYC, GADD45A, SFRP4, SOCS3, HTT, PCBP1, HDAC1, CTDSP1, USF2, HIC1, P3H2, EHMT2, CCNB1, TLR10, CXCL1, TGFBR3, BEX1, EPHA7, PSMD9, DNMT1,
ACOT8, CYP24A1, RUNX2, XBP1, FXYD3, SLC1A5, LMAN1, APP, RAD52, SFRP5, SCD5, HNRNPA2B1, SOCS1, TMPO, LHX6, PLSCR1, FOLH1, CD81, MIR495, ARHGAP1, RANBP2, SPARC, IQGAP2, SP1, MIR134,
VEGFA, MAD2L1BP, RELN, TERF2, S100A4, HDLBP, UHRF1, SPHK2, IL2, ZWINT, OTX2, NLRP3, PDX1, GATA3, UBE2C, IL12B, SERPINB5, ITSN1, CPS1, KMT2A, MIR26A1, RBX1, JPT1, PADI4, FASLG,
EPRS1, ZBED6, COL1A2, LGALS1, BNIP3, CCAR1, KLRC1, CABYR, MBD2, GPC3, NOX4, OPRM1, SKA1, DRD2, BIRC7, RECK, UBE3A, SUPV3L1, TRIM5, CCND2, FLT1, KCNH2, NOS3, NR2F2, KCNH1,
ADPRH, TPM1, MIR21, DLC1, BTG4, TEAD4
